microRNA set: ITGA10
Species: Homo sapiens
Database: miEAA, miRTarBase mature

microRNAs (5):
hsa-miR-335-5p, hsa-miR-1226-3p, hsa-miR-140-3p, hsa-miR-4733-3p, hsa-let-7c-5p
